SB 206553 hydrochloride
Homo sapiens, DSigDB

Evidence: PubChem bioassay activity

Targets (4):
- ESR1 (estrogen receptor 1): Potency 5.308 uM
- MPHOSPH8 (M-phase phosphoprotein 8): Potency 39.8107 uM
- AHR (aryl hydrocarbon receptor): Potency 0.3349 uM; AhR Potency (uM) 0.361632 uM
- EHMT2 (euchromatic histone lysine methyltransferase 2): Potency 39.8107 uM
